PMC3048826__F12
Homo sapiens, Harmonizome dataset PFOCR Pathway Figure Associations 2024

Signaling pathway of HMGB1-mediated ischemia reperfusion injury (Pathway Figure Optical Character Recognition, )

Study: PMC3048826
Link: https://pfocr.wikipathways.org/figures/PMC3048826__F12.html
Set type: pathway
Association: protein-pathway associations extracted from figures in published literature
Measurement: association by literature curation

Genes (9):
CDC42, HMGB1, ICAM1, IL10, RAC1, RHO, SRC, TLR9, TNF
